# morphogenesis of an epithelial sheet

Organism: Homo sapiens
Source: miEAA, miRPathDB GO Biological process mature

microRNAs (19):
- hsa-miR-101-3p
- hsa-miR-128-3p
- hsa-miR-144-3p
- hsa-miR-145-5p
- hsa-miR-152-3p
- hsa-miR-155-5p
- hsa-miR-181a-5p
- hsa-miR-181b-5p
- hsa-miR-199a-5p
- hsa-miR-200c-3p
- hsa-miR-22-3p
- hsa-miR-221-3p
- hsa-miR-23b-3p
- hsa-miR-26a-5p
- hsa-miR-296-5p
- hsa-miR-30a-3p
- hsa-miR-376a-5p
- hsa-miR-494-3p
- hsa-miR-543
